Scurvy
Homo sapiens, Harmonizome dataset DISEASES Text-mining Gene-Disease Association Evidence Scores 2025

OMIM mapping confirmed by DO. [SN]. (Human Disease Ontology, DOID_13724)

Set type: disease
Association: gene-disease associations from automated text-mining of biomedical literature
Measurement: association by text-mining

Genes (136):
- SLC23A2 (solute carrier family 23 member 2)
- SLC23A1 (solute carrier family 23 member 1)
- GDPGP1 (GDP-D-glucose phosphorylase 1)
- RGN (regucalcin)
- P4HA2 (prolyl 4-hydroxylase subunit alpha 2)
- P4HA1 (prolyl 4-hydroxylase subunit alpha 1)
- MIOX (myo-inositol oxygenase)
- AKR1A1 (aldo-keto reductase family 1 member A1)
- SLC23A3 (solute carrier family 23 member 3)
- PAM (peptidylglycine alpha-amidating monooxygenase)
- TET1 (tet methylcytosine dioxygenase 1)
- SLC2A1 (solute carrier family 2 member 1)
- PRDX4 (peroxiredoxin 4)
- DBH (dopamine beta-hydroxylase)
- SLC2A3 (solute carrier family 2 member 3)
- ERO1B (endoplasmic reticulum oxidoreductase 1 beta)
- ALB (albumin)
- CRP (C-reactive protein)
- SLC2A8 (solute carrier family 2 member 8)
- TET2 (tet methylcytosine dioxygenase 2)
- TTPA (alpha tocopherol transfer protein)
- SLC2A12 (solute carrier family 2 member 12)
- IL6 (interleukin 6)
- GPX7 (glutathione peroxidase 7)
- TET3 (tet methylcytosine dioxygenase 3)
- GPX3 (glutathione peroxidase 3)
- GPX8 (glutathione peroxidase 8 (putative))
- INS (insulin)
- GPX5 (glutathione peroxidase 5)
- GPX2 (glutathione peroxidase 2)
- GPX6 (glutathione peroxidase 6)
- TNF (tumor necrosis factor)
- IL1B (interleukin 1 beta)
- CYB561 (cytochrome b561)
- QSOX2 (quiescin sulfhydryl oxidase 2)
- GSR (glutathione-disulfide reductase)
- BGLAP (bone gamma-carboxyglutamate protein)
- HIF1A (hypoxia inducible factor 1 subunit alpha)
- ERO1A (endoplasmic reticulum oxidoreductase 1 alpha)
- EGLN1 (egl-9 family hypoxia inducible factor 1)
- P4HA3 (prolyl 4-hydroxylase subunit alpha 3)
- IL2 (interleukin 2)
- GPR33 (G protein-coupled receptor 33)
- AKR1B10 (aldo-keto reductase family 1 member B10)
- F2 (coagulation factor II, thrombin)
- SLC2A2 (solute carrier family 2 member 2)
- F3 (coagulation factor III, tissue factor)
- AKR1B1 (aldo-keto reductase family 1 member B)
- OGFOD1 (2-oxoglutarate and iron dependent oxygenase domain containing 1)
- PTH (parathyroid hormone)
- GLRX (glutaredoxin)
- P3H1 (prolyl 3-hydroxylase 1)
- KDM2A (lysine demethylase 2A)
- NFKB1 (nuclear factor kappa B subunit 1)
- IL10 (interleukin 10)
- IL1A (interleukin 1 alpha)
- SPARC (secreted protein acidic and cysteine rich)
- SLC19A3 (solute carrier family 19 member 3)
- TNFSF11 (TNF superfamily member 11)
- SLC2A4 (solute carrier family 2 member 4)
- TXN (thioredoxin)
- IFNG (interferon gamma)
- NOS3 (nitric oxide synthase 3)
- PLOD1 (procollagen-lysine,2-oxoglutarate 5-dioxygenase 1)
- EGLN2 (egl-9 family hypoxia inducible factor 2)
- HP (haptoglobin)
- TGFB1 (transforming growth factor beta 1)
- P3H2 (prolyl 3-hydroxylase 2)
- HIF1AN (hypoxia inducible factor 1 subunit alpha inhibitor)
- H6PD (hexose-6-phosphate dehydrogenase/glucose 1-dehydrogenase)
- CD4 (CD4 molecule)
- XDH (xanthine dehydrogenase)
- PTGS2 (prostaglandin-endoperoxide synthase 2)
- CASP3 (caspase 3)
- QSOX1 (quiescin sulfhydryl oxidase 1)
- EGLN3 (egl-9 family hypoxia inducible factor 3)
- SLC19A2 (solute carrier family 19 member 2)
- TYW5 (tRNA-yW synthesizing protein 5)
- POMC (proopiomelanocortin)
- NFE2L2 (NFE2 like bZIP transcription factor 2)
- G6PD (glucose-6-phosphate dehydrogenase)
- KDM3A (lysine demethylase 3A)
- CP (ceruloplasmin)
- CYP27B1 (cytochrome P450 family 27 subfamily B member 1)
- ALKBH1 (alkB homolog 1, histone H2A dioxygenase)
- EPO (erythropoietin)
- HMOX1 (heme oxygenase 1)
- TP53 (tumor protein p53)
- SLC5A6 (solute carrier family 5 member 6)
- MB (myoglobin)
- CXCL8 (C-X-C motif chemokine ligand 8)
- BCL2 (BCL2 apoptosis regulator)
- ELN (elastin)
- OXT (oxytocin/neurophysin I prepropeptide)
- CYCS (cytochrome c, somatic)
- GAPDH (glyceraldehyde-3-phosphate dehydrogenase)
- COL1A1 (collagen type I alpha 1 chain)
- ATP12A (ATPase H+/K+ transporting non-gastric alpha2 subunit)
- GPKOW (G-patch domain and KOW motifs)
- ATP4A (ATPase H+/K+ transporting subunit alpha)
- VHL (von Hippel-Lindau tumor suppressor)
- CD8A (CD8 subunit alpha)
- TKTL2 (transketolase like 2)
- PSEN1 (presenilin 1)
- ACTB (actin beta)
- MPI (mannose phosphate isomerase)
- SERPINH1 (serpin family H member 1)
- MTR (5-methyltetrahydrofolate-homocysteine methyltransferase)
- KDM4A (lysine demethylase 4A)
- GPT (glutamic--pyruvic transaminase)
- PXDNL (peroxidasin like)
- SPP1 (secreted phosphoprotein 1)
- PLOD3 (procollagen-lysine,2-oxoglutarate 5-dioxygenase 3)
- DCN (decorin)
- TKT (transketolase)
- PXDN (peroxidasin)
- TYR (tyrosinase)
- GPI (glucose-6-phosphate isomerase)
- LEP (leptin)
- RIOX1 (ribosomal oxygenase 1)
- IL4 (interleukin 4)
- HAMP (hepcidin antimicrobial peptide)
- JMJD4 (jumonji domain containing 4)
- NDUFAF3 (NADH:ubiquinone oxidoreductase complex assembly factor 3)
- MGP (matrix Gla protein)
- CYP2R1 (cytochrome P450 family 2 subfamily R member 1)
- TKTL1 (transketolase like 1)
- KDM4B (lysine demethylase 4B)
- MT1E (metallothionein 1E)
- ALKBH2 (alkB homolog 2, alpha-ketoglutarate dependent dioxygenase)
- LTF (lactotransferrin)
- TXNDC5 (thioredoxin domain containing 5)
- FTO (FTO alpha-ketoglutarate dependent dioxygenase)
- TDG (thymine DNA glycosylase)
- GC (GC vitamin D binding protein)
- MMP1 (matrix metallopeptidase 1)
